GO term: establishment of protein localization
Species: Mus musculus
Database: Gene Ontology annotations
Description: The directed movement of a protein to a specific location.
Identifier: GO:0045184
Synonyms: establishment of protein localisation; protein positioning; protein recruitment
Parent terms: is a establishment of localization
Child terms with annotated genes: protein targeting (211); protein transport (817); establishment of protein localization to extracellular region (145); establishment of protein localization to juxtaparanode region of axon (1); establishment of protein localization to organelle (340); establishment of protein localization to membrane (241)
Aspect: biological process
Further genes annotated only to more specific terms: 986
Evidence codes: IBA biological aspect of ancestor; IDA direct assay; IEA electronic annotation; IGI genetic interaction; IMP mutant phenotype; ISO sequence orthology; ISS sequence or structural similarity

Genes annotated directly (42):
- Adam11 (a disintegrin and metallopeptidase domain 11): involved in, IMP PMID:26269648
- Adgrv1 (adhesion G protein-coupled receptor V1): acts upstream of or within, IMP PMID:24334608
- Akap3 (A kinase anchor protein 3): involved in, IMP PMID:31969357
- Akap4 (A kinase anchor protein 4): acts upstream of or within, IMP PMID:15385410
- Armh3 (armadillo-like helical domain containing 3): acts upstream of or within, IDA (has input Pi4kb) PMID:36921576
- Atg9b (autophagy related 9B): acts upstream of or within, IMP (occurs in hepatocyte) PMID:28740555
- Carmil2 (capping protein regulator and myosin 1 linker 2): acts upstream of or within, IMP PMID:23793062
- Ccdc85c (coiled-coil domain containing 85C): acts upstream of or within, IMP PMID:37352102
- Cdcp1 (CUB domain containing protein 1): acts upstream of or within, IDA (occurs in membrane raft; has input Src) PMID:33574034
- Cenpe (centromere protein E): involved in, IMP PMID:12925705
- Cep55 (centrosomal protein 55): involved in, IBA; ISO
- Cgnl1 (cingulin-like 1): acts upstream of or within, IMP PMID:29016873
- Coro1c (coronin, actin binding protein 1C): involved in, IGI with Rcc2 (has input Rac1) PMID:25074804; IMP (has input Rac1; occurs in ruffle; happens during ruffle assembly) PMID:25074804
- Dlg4 (discs large MAGUK scaffold protein 4): involved in, ISS; IEA; ISO
- Drc2 (dynein regulatory complex subunit 2): acts upstream of or within, IDA PMID:35844805
- Dzip1 (DAZ interacting protein 1): acts upstream of or within, IMP PMID:23955340
- Elfn1 (leucine rich repeat and fibronectin type III, extracellular 1): acts upstream of or within, IDA PMID:32879010
- Elfn2 (leucine rich repeat and fibronectin type III, extracellular 2): acts upstream of or within, IMP PMID:32879010
- Flna (filamin, alpha): involved in, ISS; ISO
- Hemgn (hemogen): acts upstream of or within, ISS PMID:35297980
- Hinfp (histone H4 transcription factor): involved in, ISS; IEA; ISO
- Ikzf1 (IKAROS family zinc finger 1): acts upstream of or within, IMP PMID:21245044
- Itga8 (integrin alpha 8): involved in, IMP (has input Egfl6) PMID:21335239
- Kif14 (kinesin family member 14): acts upstream of or within, ISO PMID:23209302
- Nlgn1 (neuroligin 1): involved in, IMP PMID:12796785
- Npnt (nephronectin): involved in, IMP (has input Itga8; has input Egfl6) PMID:21335239
- Nrxn1 (neurexin I): involved in, IDA PMID:12796785
- Pdzd7 (PDZ domain containing 7): acts upstream of or within, IMP PMID:24334608
- Plk1 (polo like kinase 1): acts upstream of or within, ISO PMID:18331714
- Prickle1 (prickle planar cell polarity protein 1): involved in, IMP PMID:27378169
- Rap2a (RAS related protein 2a): acts upstream of or within, ISO PMID:19061864
- Rcc2 (regulator of chromosome condensation 2): involved in, IGI with Coro1c (has input Rac1) PMID:25074804
- Rdx (radixin): involved in, IMP (has input Rapgef3) PMID:21047789
- Ripor2 (RHO family interacting cell polarization regulator 2): involved in, IMP PMID:27269051
- Slc1a1 (solute carrier family 1 (neuronal/epithelial high affinity glutamate transporter, system Xag), member 1): acts upstream of or within, IMP PMID:19923291
- Smyd3 (SET and MYND domain containing 3): acts upstream of or within, IMP PMID:23752591
- Trex1 (three prime repair exonuclease 1): acts upstream of or within, IMP PMID:23160154
- Ush2a (usherin): acts upstream of or within, IMP PMID:24334608
- Uty (ubiquitously transcribed tetratricopeptide repeat containing, Y-linked): acts upstream of or within, IDA PMID:22192413
- Wdpcp (WD repeat containing planar cell polarity effector): acts upstream of or within, IMP PMID:24302887 | involved in, IBA
- Whrn (whirlin): acts upstream of or within, IMP PMID:24334608
- Zdhhc15 (zinc finger, DHHC domain containing 15): acts upstream of or within, IDA PMID:15603741

Genes annotated directly: involved in, IEA (14):
- Frmpd1 (FERM and PDZ domain containing 1)
- Ift122 (intraflagellar transport 122)
- Kif13a (kinesin family member 13A)
- Kif13b (kinesin family member 13B)
- Myo6 (myosin VI)
- Pick1 (protein interacting with C kinase 1)
- Pml (promyelocytic leukemia)
- Sfn (stratifin)
- Ywhab (tyrosine 3-monooxygenase/tryptophan 5-monooxygenase activation protein, beta polypeptide)
- Ywhae (tyrosine 3-monooxygenase/tryptophan 5-monooxygenase activation protein, epsilon polypeptide)
- Ywhag (tyrosine 3-monooxygenase/tryptophan 5-monooxygenase activation protein, gamma polypeptide)
- Ywhah (tyrosine 3-monooxygenase/tryptophan 5-monooxygenase activation protein, eta polypeptide)
- Ywhaq (tyrosine 3-monooxygenase/tryptophan 5-monooxygenase activation protein theta)
- Ywhaz (tyrosine 3-monooxygenase/tryptophan 5-monooxygenase activation protein, zeta polypeptide)

Genes annotated directly: involved in, ISO (5):
- Gria2 (glutamate receptor, ionotropic, AMPA2 (alpha 2))
- Gphn (gephyrin)
- Lims1 (LIM and senescent cell antigen-like domains 1)
- Ank3 (ankyrin 3, epithelial)
- Nos1 (nitric oxide synthase 1, neuronal)

Genes annotated directly: involved in, IEA; ISO (7):
- Chmp1b (charged multivesicular body protein 1B)
- Chmp2a (charged multivesicular body protein 2A)
- Ist1 (IST1 factor associated with ESCRT-III)
- Mcc (mutated in colorectal cancers)
- Mdm2 (MDM2 proto-oncogene)
- Phldb2 (pleckstrin homology like domain, family B, member 2)
- Plekha1 (pleckstrin homology domain containing A1)
